Organism: Homo sapiens
Source: miEAA, NPInter mature

microRNAs (6):
- hsa-miR-106a-3p
- hsa-miR-129-5p
- hsa-miR-96-5p
- hsa-miR-182-3p
- hsa-miR-1271-3p
- hsa-miR-452-3p

microRNA set: AC007620.3
